Relations of Homo sapiens SLC7A6 in curated interaction databases, through Pathway Commons

SLC7A6 interacts with ANAPC11 (BioGRID) [PMID 35271311]; ARF6 (BioGRID) [PMID 34079125]; BLTP3A (BioGRID) [PMID 35271311]; C5AR1 (BioGRID) [PMID 33961781]; CALM1 (BioGRID) [PMID 35271311]; CALM2 (BioGRID) [PMID 35271311]; CALM3 (BioGRID) [PMID 35271311]; CCNF (BioGRID) [PMID 36114006]; CDC14A (BioGRID) [PMID 35271311]; CDC42 (BioGRID) [PMID 31871319]; CEP78 (BioGRID) [PMID 35271311]; CFTR (IntAct) [PMID 36012204]; CIAPIN1 (BioGRID) [PMID 35271311]; CNN3 (BioGRID) [PMID 35271311]; DDX46 (BioGRID) [PMID 35271311]; DOLK (IntAct/BioGRID) [PMID 32296183]; ESR2 (IntAct) [PMID 21182203]; EXOC4 (BioGRID) [PMID 35271311]; GPR182 (BioGRID) [PMID 33961781]; GPR45 (BioGRID) [PMID 33961781]; HDGF (BioGRID) [PMID 35271311]; HNRNPH1 (BioGRID) [PMID 26760575]; ILVBL (BioGRID) [PMID 33961781]; ITGB1 (HPRD) [PMID 11507094]; KRAS (BioGRID) [PMID 34079125].
SLC7A6 interacts with LZTS1 (BioGRID) [PMID 35271311]; MAS1 (IntAct/BioGRID) [PMID 28514442, 33961781]; NEFM (BioGRID) [PMID 35271311]; P2RY2 (BioGRID) [PMID 33961781]; PARP1 (BioGRID) [PMID 35271311]; PIK3C2A (BioGRID) [PMID 35271311]; POMK (BioGRID) [PMID 33961781]; PSIP1 (BioGRID) [PMID 35271311]; RAB2A (BioGRID) [PMID 34079125]; RAC1 (BioGRID) [PMID 31871319]; RHOA (BioGRID) [PMID 31871319]; RHOB (BioGRID) [PMID 31871319]; RHOD (BioGRID) [PMID 31871319]; RHOF (BioGRID) [PMID 31871319]; RHOG (BioGRID) [PMID 31871319]; RHOJ (BioGRID) [PMID 31871319]; RIGI (BioGRID) [PMID 32513696]; RNF169 (BioGRID) [PMID 35271311]; RYK (BioGRID) [PMID 33961781]; SCN3B (BioGRID) [PMID 33961781]; SLC15A1 (BioGRID) [PMID 33961781]; SLC18A2 (BioGRID) [PMID 33961781]; SLC22A4 (BioGRID) [PMID 33961781]; SLC3A2 (BioGRID/HPRD) [PMID 11507094, 35271311]; TCERG1 (BioGRID) [PMID 35271311].
SLC7A6 interacts with TMEM184A (BioGRID) [PMID 33961781]; TRIM25 (BioGRID) [PMID 29117863]; TSC22D3 (BioGRID) [PMID 35271311]; TSPAN15 (BioGRID) [PMID 33961781]; VIPR1 (BioGRID) [PMID 33961781]; VIPR2 (BioGRID) [PMID 33961781]; ZNF592 (BioGRID) [PMID 35271311].
SLC7A6 is in a complex with SLC3A2 (IntAct) [PMID 10903140, 11311135, 14681455, 23940088, 36830670].